Uveitis
Homo sapiens, Harmonizome dataset DISEASES Experimental Gene-Disease Association Evidence Scores 2025

Set type: disease
Association: gene-disease associations by integrating evidence from experimental studies
Measurement: genetic association by data aggregation from genome-wide association and other genetic association studies

Genes (13):
- ZNF398 (zinc finger protein 398)
- ZNF783 (zinc finger protein 783)
- ZNF212 (zinc finger protein 212)
- ZNF282 (zinc finger protein 282)
- RBAK (RB associated KRAB zinc finger)
- CAST (calpastatin)
- ERAP1 (endoplasmic reticulum aminopeptidase 1)
- ERAP2 (endoplasmic reticulum aminopeptidase 2)
- HLA-B (major histocompatibility complex, class I, B)
- IL23R (interleukin 23 receptor)
- C1orf141 (chromosome 1 open reading frame 141)
- IL12RB2 (interleukin 12 receptor subunit beta 2)
- ETV1 (ETS variant transcription factor 1)
